Gene list: Ischemic Stroke
Species: Homo sapiens
Database: Enrichr library GeDiPNet 2023
Set type: genes associated with a disease
Resource: http://gedipnet.bicnirrh.res.in/

Genes (77):
PDE3A, PLAA, TGFBR1, PROCR, ABCC1, HPS4, ITM2B, F11-AS1, CASZ1, CDC5L, DINOL, PRKG1, SLC2A10, HDAC9, NOTCH3, FOXE3, CDKN1A, SMARCA4, PTPRD, KCNK3, DAB1, SMAD3, ILF3, ADAMTS13, COL3A1,
CDK6, FBN1, ALDH2, ZFHX3, PMF1-BGLAP, TGFBR2, MAT2A, MYLK, PTPRG, SLC26A11, QRICH2, CDKN2C, APP, GLA, LOX, SLCO1B1, CDKN2B-AS1, F5, COL4A1, ACVRL1, KCNK1, TSPAN15, C10orf143, F2, MYH11,
CHD3, COX7A2L, MFAP5, NTN4, ALDH1A2, ELN, SLC44A2, SON, LDLR, ATXN2, SH2B3, FAF1, FUNDC2, PMF1, ENG, KIF26B, LRCH1, NAALADL2, ABO, PRPF8, PCDH7, AGBL1, PATJ, TGFB3, ACTA2,
RUNX1, TGFB2
